# negative regulation of nodal signaling pathway (GO:1900108)

Organism: Danio rerio
Source: FishEnrichr library GO Biological Process GeneRIF
Set type: genes linked to the term through PubMed papers that mention both

Genes (15):
- axin1 (axin 1)
- cdh2 (cadherin 2, type 1, N-cadherin (neuronal))
- ctnnb1 (catenin beta 1)
- ldb2a (LIM domain binding 2a)
- lft1 (lefty1)
- lft2 (lefty2)
- ndr1 (nodal-related 1)
- osr1 (odd-skipped related transcription factor 1)
- piwil2 (piwi-like RNA-mediated gene silencing 2)
- smad2 (SMAD family member 2)
- smad3a (SMAD family member 3a)
- smad4a (SMAD family member 4a)
- smad7 (SMAD family member 7)
- tgfb1a (transforming growth factor, beta 1a)
- wnt1 (wingless-type MMTV integration site family, member 1)
